# Alveolar Macrophage (id:42)

Organism: Homo sapiens
Source: Enrichr library HuBMAP ASCT plus B augmented w RNAseq Coexpression
Set type: marker genes of a cell type
Resource: https://hubmapconsortium.github.io/ccf-asct-reporter/

Genes (100):
- A2M (alpha-2-macroglobulin)
- ACVRL1 (activin A receptor like type 1)
- ADAMDEC1 (ADAM like decysin 1)
- ADAP2 (ArfGAP with dual PH domains 2)
- ADORA3 (adenosine A3 receptor)
- AIF1 (allograft inflammatory factor 1)
- AQP9 (aquaporin 9)
- C1QA (complement C1q A chain)
- C1QB (complement C1q B chain)
- C1QC (complement C1q C chain)
- C2 (complement C2)
- C3AR1 (complement C3a receptor 1)
- CCL13 (C-C motif chemokine ligand 13)
- CCL14 (C-C motif chemokine ligand 14)
- CCL18 (C-C motif chemokine ligand 18)
- CCL8 (C-C motif chemokine ligand 8)
- CCR1 (C-C motif chemokine receptor 1)
- CCR5 (C-C motif chemokine receptor 5)
- CD14 (CD14 molecule)
- CD163 (CD163 molecule)
- CD209 (CD209 molecule)
- CD36 (CD36 molecule (CD36 blood group))
- CD4 (CD4 molecule)
- CD84 (CD84 molecule)
- CD86 (CD86 molecule)
- CD93 (CD93 molecule)
- CLEC10A (C-type lectin domain containing 10A)
- CLEC1A (C-type lectin domain family 1 member A)
- CLEC5A (C-type lectin domain containing 5A)
- CMKLR1 (chemerin chemokine-like receptor 1)
- CSF1R (colony stimulating factor 1 receptor)
- CTSS (cathepsin S)
- CXCL9 (C-X-C motif chemokine ligand 9)
- CYBB (cytochrome b-245 beta chain)
- F13A1 (coagulation factor XIII A chain)
- FABP4 (fatty acid binding protein 4)
- FCER1G (Fc epsilon receptor Ig)
- FCGR2A (Fc gamma receptor IIa)
- FCGR2B (Fc gamma receptor IIb)
- FCGR2C (Fc gamma receptor IIc (gene/pseudogene))
- FCGR3A (Fc gamma receptor IIIa)
- FGD2 (FYVE, RhoGEF and PH domain containing 2)
- FGL2 (fibrinogen like 2)
- FOLR2 (folate receptor beta)
- FPR3 (formyl peptide receptor 3)
- GIMAP4 (GTPase, IMAP family member 4)
- GIMAP5 (GTPase, IMAP family member 5)
- GIMAP6 (GTPase, IMAP family member 6)
- GIMAP7 (GTPase, IMAP family member 7)
- GIMAP8 (GTPase, IMAP family member 8)
- GPR34 (G protein-coupled receptor 34)
- HAVCR2 (hepatitis A virus cellular receptor 2)
- HCK (HCK proto-oncogene, Src family tyrosine kinase)
- HK3 (hexokinase 3)
- HLA-DPA1 (major histocompatibility complex, class II, DP alpha 1)
- HLA-DPB1 (major histocompatibility complex, class II, DP beta 1)
- HLA-DRA (major histocompatibility complex, class II, DR alpha)
- HLA-DRB1 (major histocompatibility complex, class II, DR beta 1)
- HPGDS (hematopoietic prostaglandin D synthase)
- IGSF6 (immunoglobulin superfamily member 6)
- ITGAM (integrin subunit alpha M)
- ITGAX (integrin subunit alpha X)
- LILRB2 (leukocyte immunoglobulin like receptor B2)
- LILRB4 (leukocyte immunoglobulin like receptor B4)
- LILRB5 (leukocyte immunoglobulin like receptor B5)
- LYVE1 (lymphatic vessel endothelial hyaluronan receptor 1)
- LYZ (lysozyme)
- MARCO (macrophage receptor with collagenous structure)
- MNDA (myeloid cell nuclear differentiation antigen)
- MPEG1 (macrophage expressed 1)
- MRC1 (mannose receptor C-type 1)
- MS4A14 (membrane spanning 4-domains A14)
- MS4A4A (membrane spanning 4-domains A4A)
- MS4A6A (membrane spanning 4-domains A6A)
- MS4A7 (membrane spanning 4-domains A7)
- MSR1 (macrophage scavenger receptor 1)
- PECAM1 (platelet and endothelial cell adhesion molecule 1)
- PLA2G7 (phospholipase A2 group VII)
- PLVAP (plasmalemma vesicle associated protein)
- RNASE1 (ribonuclease A family member 1, pancreatic)
- RNASE6 (ribonuclease A family member 6)
- SIGLEC1 (sialic acid binding Ig like lectin 1)
- SIGLEC7 (sialic acid binding Ig like lectin 7)
- SIGLEC9 (sialic acid binding Ig like lectin 9)
- SLA (Src like adaptor)
- SLAMF8 (SLAM family member 8)
- SLCO2B1 (solute carrier organic anion transporter family member 2B1)
- SPI1 (Spi-1 proto-oncogene)
- STAB1 (stabilin 1)
- TFEC (transcription factor EC)
- TLR8 (toll like receptor 8)
- TMEM176A (transmembrane protein 176A)
- TMEM176B (transmembrane protein 176B)
- TMIGD3 (transmembrane and immunoglobulin domain containing 3)
- TREM2 (triggering receptor expressed on myeloid cells 2)
- TYROBP (transmembrane immune signaling adaptor TYROBP)
- VSIG4 (V-set and immunoglobulin domain containing 4)
- VWF (von Willebrand factor)
- WDFY4 (WDFY family member 4)
- ZNF366 (zinc finger protein 366)
